# GO0031406 carboxylic acid binding

Organism: Mus musculus
Source: miEAA, miRWalk GO mature

microRNAs (3):
mmu-miR-122-5p, mmu-miR-19b-3p, mmu-miR-340-5p
